Anaplastic oligodendroglioma
Homo sapiens, Enrichr library Rare Diseases AutoRIF ARCHS4 Predictions

Set type: genes associated with a disease
Resource: https://amp.pharm.mssm.edu/geneshot/

Genes (200):
ARHGAP35, CMTR1, SMG5, GNA12, SEC61A1, DENND5A, SKI, TMEM63B, GLUD1, NACC2, AP1B1, MINK1, ACIN1, CCAR2, ATN1, ARL8A, USP19, PTBP1, HDLBP, DYNC1H1, HNRNPUL1, NOP9, BAG6, ABCC1, SBNO2,
YKT6, TRAF7, CAPNS1, TRIM28, CYFIP1, TLN1, EXOC7, ATXN2L, TRIO, PHRF1, CD81, EIF4G1, TIMP2, BCAR1, SLC39A7, USP5, SRRM2, SCAF1, DAG1, SEPTIN9, CIC, BLTP2, TFE3, ZC3H7B, TMEM259,
SPTAN1, B4GALT5, CTNNA1, PPP1R12C, GAA, TBC1D9B, U2AF2, FSCN1, CLUH, ERF, GALNT2, XAB2, GAK, RAB5C, FBXL19, ATRN, LRP1, UBA1, MGAT1, LSS, MOGS, AKT1, RP11-958N24.1, MTSS2, NCOR2,
GTF3C1, PRPF8, FAM168A, CLIP2, MPRIP, NAGLU, SZRD1, RPTOR, GNB2, ANKRD52, NUCB1, P4HB, PTPN23, PLEKHM2, AP3D1, KDM5C, IGF2R, STRN4, DNM2, PTPN11, PRRC2A, ARHGEF10L, SELENON, GCN1, MAFG,
ANAPC2, HTT, GPR107, LASP1, WDR81, PLXNB2, DOT1L, HIRA, MYH9, CHPF2, UPF1, TRRAP, SH3PXD2B, GRINA, UBR4, NUMA1, CLCN7, LMNB2, ARHGEF2, KHSRP, OGFR, SPSB1, NELFB, RALGDS, PFKFB3,
TNIP1, ARHGAP31, MGAT4B, HCFC1, CARM1, SBF1, TAOK2, ABL1, RUSF1, NFE2L1, ZDHHC5, NOMO1, PTPA, SEC16A, CHMP4B, NACC1, LAMP1, MMP14, FLII, ARHGEF11, ISY1-RAB43, RAPGEF1, TNS3, MEGF8, BTBD2,
SCRIB, GNB1, TJP2, REXO1, TTYH3, PNPLA6, NDST1, MAPKAPK2, RAB35, SLC4A2, TRIP12, PCNX3, INPPL1, SLC12A4, SUPT6H, CPSF7, CENPB, ATXN7L3, HUWE1, SREBF2, CDC42BPB, FAM168B, GANAB, FLNA, CLPTM1,
HNRNPUL2, RRBP1, DVL3, INTS1, APP, PRRC2B, SDF4, LRRC59, INF2, APH1A, PLCB3, GATAD2A, SENP3, SURF4, RAD23B, PLCG1, MYO9B, HNRNPL, PRKCSH, WDR1, CALR, INCENP, ACTN4, ARFGAP1, MAP4
